GO term: L-fucose mutarotase activity
Species: Sus scrofa
Database: Gene Ontology annotations
Description: Catalysis of the reaction: alpha-L-fucose = beta-L-fucose.
Identifier: GO:0036373
Parent terms: is a racemase and epimerase activity, acting on carbohydrates and derivatives
Aspect: molecular function
Evidence codes: IEA electronic annotation

Genes annotated directly (1):
- FUOM (fucose mutarotase): enables, IEA
